# ovary serous adenocarcinoma

Organism: Homo sapiens
Source: Rat Genome Database disease ontology annotations
Further genes annotated only to more specific terms: 11710
Evidence codes: IAGP association of genotype and phenotype; IDA direct assay; IEP expression pattern

An ovary adenocarcinoma that derives from the lining of a cavity that produces a serum-like fluid (a serous cavity).

Genes annotated directly (5):
- TP53 (tumor protein p53): IDA PMID:1310251
- BRCA1 (BRCA1 DNA repair associated): IAGP from ClinVar PMID:16084575
- ARID1A (AT-rich interaction domain 1A): IAGP from ClinVar
- BRCA2 (BRCA2 DNA repair associated): IAGP from ClinVar PMID:16793542
- BSG (basigin (Ok blood group)): IEP PMID:16633062

Identifier: DOID:5744
Synonyms: malignant ovarian serous tumor; ovarian serous adenocarcinoma
Parent terms: is a serous cystadenocarcinoma; is a ovary adenocarcinoma
Child terms with annotated genes: ovarian serous cystadenocarcinoma (11715)
